Organism: Danio rerio
Source: Alliance of Genome Resources disease annotations
Evidence codes: IEA electronic annotation

Associated genes (1):
- braf (B-Raf proto-oncogene, serine/threonine kinase): implicated via orthology, IEA based on BRAF (Hsa)

Disease: dysembryoplastic neuroepithelial tumor
A rare brain tumor that occurs in children and is characterized by long-standing, intractable partial complex seizures.
Identifier: DOID:2679
Synonyms: DNET; DNT; dysembryoplastic neuroepithelial neoplasm; dysembryoplastic neuroepithelial tumour
Parent terms: is a central nervous system benign neoplasm; is a high grade glioma
